# complement component C5a receptor activity

Organism: Gallus gallus
Source: Gene Ontology annotations
Aspect: molecular function
Evidence codes: IBA biological aspect of ancestor

Combining with the C5a product of the complement cascade and transmitting the signal from one side of the membrane to the other to initiate a change in cell activity.

Genes annotated directly (1):
- C3AR1 (complement C3a receptor 1): enables, IBA

Identifier: GO:0004878
Parent terms: is a opsonin receptor activity; is a complement receptor activity
